Organism: Danio rerio
Source: FishEnrichr library Anatomy GeneRIF Predicted zscore
Set type: genes predicted for the term from their co-expression with genes already linked to it

Genes (37):
msgn1 ccnd1 wls dld fgf3 smo apela mych snai1a fbl wnt5b cdx4 gpc4 cyp26a1 tp53 akap12b her1 amotl2a cemip2 prdm1a dlx5a ddx39ab rac1a metap2b crabp2b
vox sae1 tbx16 wnt8-2 dvl2 bmp2b yap1 fzd7b etv4 nrarpa sfrp1a hdac1

Gene set: somite
